negative regulation of myeloid cell differentiation
Bos taurus, Gene Ontology annotations

Any process that stops, prevents, or reduces the frequency, rate or extent of myeloid cell differentiation.

Identifier: GO:0045638
Synonyms: down regulation of myeloid cell differentiation; down-regulation of myeloid cell differentiation; downregulation of myeloid cell differentiation
Parent terms: is a negative regulation of cell differentiation; is a regulation of myeloid cell differentiation
Regulates: negatively regulates myeloid cell differentiation
Child terms with annotated genes: negative regulation of myeloid leukocyte differentiation (17); negative regulation of erythrocyte differentiation (5); negative regulation of megakaryocyte differentiation (3)
Aspect: biological process
Evidence codes: IEA electronic annotation; ISS sequence or structural similarity

Genes annotated directly (2):
- PAF1 (PAF1 homolog, Paf1/RNA polymerase II complex component): involved in, ISS; IEA
- SKIC8 (SKI8 subunit of superkiller complex): involved in, ISS

Genes annotated directly: involved in, IEA (7):
CDC73, CTR9, HOXB8, LEO1, MEIS1, MEIS2, PTK2B

Further genes annotated to more specific terms (25):
- ZFP36 (ZFP36 ring finger protein)
- TMEM178A (transmembrane protein 178A)
- STAT5B (signal transducer and activator of transcription 5B)
- FSTL3 (follistatin like 3)
- MYB (MYB proto-oncogene, transcription factor)
- HOXA7 (homeobox A7)
- GPR137 (G protein-coupled receptor 137)
- GPR55 (G protein-coupled receptor 55)
- LRRC17 (leucine rich repeat containing 17)
- FBXW7 (F-box and WD repeat domain containing 7)
- APCS (amyloid P component, serum)
- LDB1 (LIM domain binding 1)
- CCL3 (chemokine (C-C motif) ligand 3)
- MYC (MYC proto-oncogene, bHLH transcription factor)
- IL4 (interleukin 4)
- STAC2 (SH3 and cysteine rich domain 2)
- GPR137B (G protein-coupled receptor 137B)
- HSPA9 (heat shock protein family A (Hsp70) member 9)
- STAT5A (signal transducer and activator of transcription 5A)
- QKI (QKI, KH domain containing RNA binding)
- CIB1 (calcium and integrin binding 1)
- PF4 (platelet factor 4)
- TCTA (T cell leukemia translocation altered)
- LTF (lactotransferrin)
- ADIPOQ (adiponectin, C1Q and collagen domain containing)
